Organism: Homo sapiens
Source: Biocyc, Enrichment Map gene sets

Genes (2):
- PTGS2 (prostaglandin-endoperoxide synthase 2)
- ALOX5 (arachidonate 5-lipoxygenase)

Pathway: 15-epi-lipoxin biosynthesis
Identifier: PWY66-393
